calcitonin gene-related peptide receptor signaling pathway (GO:1990408)
Mus musculus, miEAA, GO Annotations indirect mature

microRNAs (6):
mmu-miR-692, mmu-miR-10a-5p, mmu-miR-10b-5p, mmu-miR-3103-3p, mmu-miR-339-5p, mmu-miR-706
